Organism: Bos taurus
Source: Gene Ontology annotations
Aspect: biological process
Evidence codes: IEA electronic annotation

Genes annotated directly: involved in, IEA (4):
RAPSN, LRP4, MUSK, FNTA

GO term: skeletal muscle acetylcholine-gated channel clustering
The accumulation of acetylcholine-gated cation channels in a narrow, central region of muscle fibers, in apposition to nerve terminals.
Identifier: GO:0071340
Synonyms: skeletal muscle AChR clustering; skeletal muscle nicotinic acetylcholine receptor clustering
Parent terms: is a receptor clustering; part of postsynaptic membrane organization; part of neuromuscular junction development
